GOBP_DEOXYRIBONUCLEOSIDE_MONOPHOSPHATE_CATABOLIC_PROCESS
Homo sapiens, MSigDB 2026.2.Hs, GO biological process

deoxyribonucleoside monophosphate catabolic process

Exact source: GO:0009159

Members (18):
- ADA (adenosine deaminase)
- CDA (cytidine deaminase)
- DNPH1 (2'-deoxynucleoside 5'-phosphate N-hydrolase 1)
- DPYD (dihydropyrimidine dehydrogenase)
- DPYS (dihydropyrimidinase)
- GDA (guanine deaminase)
- HDDC2 (HD domain containing 2)
- NT5C (5', 3'-nucleotidase, cytosolic)
- NT5C1A (5'-nucleotidase, cytosolic IA)
- NT5C2 (5'-nucleotidase, cytosolic II)
- NT5C3A (5'-nucleotidase, cytosolic IIIA)
- NT5M (5',3'-nucleotidase, mitochondrial)
- PNP (purine nucleoside phosphorylase)
- TYMP (thymidine phosphorylase)
- UPB1 (beta-ureidopropionase 1)
- UPP1 (uridine phosphorylase 1)
- UPP2 (uridine phosphorylase 2)
- XDH (xanthine dehydrogenase)
